embryonic/larval pharynx
Drosophila melanogaster, FlyBase phenotype annotations (phenotypic class, or the anatomical structure affected)

Region of the embryonic/larval foregut between the atrium and the esophagus. It consists of a bulbous epithelial tube associated with an elaborate chitinous skeleton and musculature. The anterior edge of the pharynx is delimited ventrally by the opening of the salivary gland common duct and dorsally by the median tooth of the mouth hooks. The posterior edge is delimited by the narrowing of the foregut that marks the beginning of the esophagus.

Identifier: FBbt:00001866
Synonyms: larval pharynx
Parent terms: is a pharynx; part of embryonic/larval foregut
Child terms with annotated genes: pharyngeal bar (2)

Genes whose perturbation gives this phenotype (11):
- rols (rolling pebbles): rols<08232> PMID:11748142
- ppl (pumpless): ppl<06913> (embryonic stage) PMID:10556053; ppl<00217> (embryonic stage) PMID:10556053
- wal (walrus): wal<k14036> (embryonic stage) PMID:9927461
- cnc (cap-n-collar): cnc<VL110> (embryonic stage) PMID:9778513
- Raf (Raf oncogene): Raf<7> (embryonic stage, maternal effect) PMID:2516795; Raf<C2Z2> (embryonic stage, maternal effect) PMID:2516795; Raf<11> (embryonic stage, maternal effect) PMID:2516795
- ems (empty spiracles): ems<4> (embryonic stage) PMID:1376248
- crb (crumbs): crb<8F105> (embryonic stage) PMID:8155580
- bcd (bicoid): bcd<A52-56.Tag:HA> PMID:11923203
- Tm1 (Tropomyosin 1): Tm1<02299> (embryonic stage) PMID:8635457
- barr (barren): barr<k14014> (embryonic stage) PMID:9927461
- stmA (stambha A): stmA<7> (embryonic stage) PMID:8150294; stmA<12> (embryonic stage) PMID:8150294

Further genes annotated to more specific terms (2):
Dfd, mor
